Gene set: Mixed Germ Cell Tumor
Species: Homo sapiens
Database: Harmonizome dataset DisGeNET Gene-Disease Associations
Link: https://www.disgenet.org/browser/0/1/0/C0334524
Set type: disease
Association: gene-disease associations curated from genetic association studies
Measurement: genetic association by data aggregation from genome-wide association and other genetic association studies

Genes (7):
- ALB (albumin)
- CGA (glycoprotein hormones, alpha polypeptide)
- CGB3 (chorionic gonadotropin subunit beta 3)
- CGB5 (chorionic gonadotropin subunit beta 5)
- CGB8 (chorionic gonadotropin subunit beta 8)
- CYP17A1 (cytochrome P450 family 17 subfamily A member 1)
- LEMD3 (LEM domain containing 3)
